Organism: Homo sapiens
Source: Human Phenotype Ontology gene annotations

Genes with this phenotype in their diseases (1):
- ARG1 (arginase 1): arginase deficiency (OMIM:207800); Argininemia (ORPHA:90, very frequent)

Phenotype: Diaminoaciduria
An increased urine level of any amino acid carrying two amino groups (Asparagine, glutamine and lysine, cystine, ornithine).
Identifier: HP:0008339
Parent terms: is a Increased proteinogenic amino acid level in urine
